Disease: atrioventricular block
Species: Xenopus tropicalis
Database: Alliance of Genome Resources disease annotations
Description: A heart conduction disease that is characterized by the impairment of the conduction between the atria and ventricles of the heart.
Identifier: DOID:0050820
Synonyms: Atrioventricular Blocks; Atrioventricular Conduction Block; Atrioventricular Conduction Blocks; AV block; AV blocks
Parent terms: is a heart conduction disease; is a Heart Block
Child terms with annotated genes: atrial heart septal defect 7 (1)
Evidence codes: IEA electronic annotation

Associated genes (2):
- lmna (lamin A/C): implicated via orthology, IEA based on LMNA (Hsa)
- nkx2-5 (NK2 homeobox 5): implicated via orthology, IEA based on NKX2-5 (Hsa)
